Organism: Danio rerio
Source: FishEnrichr library GO Biological Process 2018
Set type: genes annotated to a Gene Ontology biological process

Genes (53):
- adcy3a (adenylate cyclase 3a)
- adcy6a (adenylate cyclase 6a)
- adcy6b (adenylate cyclase 6b)
- adcyap1r1a (ADCYAP receptor type Ia)
- adra1d (adrenoceptor alpha 1D)
- adra2a (adrenoceptor alpha 2A)
- adra2b (adrenoceptor alpha 2B)
- adra2c (adrenoceptor alpha 2C)
- adrb1 (adrenoceptor beta 1)
- adrb2a (adrenoceptor beta 2, surface a)
- adrb2b (adrenoceptor beta 2, surface b)
- adrb3a (adrenoceptor beta 3a)
- adrb3b (adrenoceptor beta 3b)
- drd3 (dopamine receptor D3)
- drd4a (dopamine receptor D4a)
- fshr (follicle stimulating hormone receptor)
- ghrh (growth hormone releasing hormone)
- ghrhra (growth hormone releasing hormone receptor a)
- gna14 (G protein subunit alpha 14)
- gna14a (G protein subunit alpha 14a)
- gna15.3 (G protein subunit alpha 15, tandem duplicate 3)
- gnai2b (G protein subunit alpha i2b)
- gnaia (guanine nucleotide binding protein (G protein), alpha inhibiting activity polypeptide a)
- gnal2 (guanine nucleotide binding protein (G protein), alpha activating activity polypeptide, olfactory type 2)
- gnao1a (G protein subunit alpha o1a)
- gnao1b (G protein subunit alpha o1b)
- gnav1 (guanine nucleotide binding protein (G protein) alpha v1)
- gnaz (G protein subunit alpha z)
- gpr78a (G protein-coupled receptor 78a)
- gpr78b (G protein-coupled receptor 78b)
- lhcgr (luteinizing hormone/choriogonadotropin receptor)
- mc2r (melanocortin 2 receptor)
- mc4r (melanocortin 4 receptor)
- paqr7b (progestin and adipoQ receptor family member VII, b)
- ptger1a (prostaglandin E receptor 1a (subtype EP1))
- ptger1b (prostaglandin E receptor 1b (subtype EP1))
- ptger1c (prostaglandin E receptor 1c (subtype EP1))
- ptger2a (prostaglandin E receptor 2a (subtype EP2))
- ptger2b (prostaglandin E receptor 2b (subtype EP2))
- ptgfr (prostaglandin F receptor (FP))
- pth2 (parathyroid hormone 2)
- pthlha (parathyroid hormone-like hormone a)
- pthlhb (parathyroid hormone-like hormone b)
- rxfp1 (relaxin family peptide receptor 1)
- rxfp2a (relaxin family peptide receptor 2a)
- rxfp2l (relaxin family peptide receptor 2, like)
- rxfp3 (relaxin family peptide receptor 3)
- senp7b (SUMO specific peptidase 7b)
- si:ch211-132f19
- si:dkey-100n23
- tshr (thyroid stimulating hormone receptor)
- ucn3l (urocortin 3, like)
- vipr1b (vasoactive intestinal peptide receptor 1b)

Set: vipr2
